Organism: Mus musculus
Source: miEAA, TransmiR Transcription factors precursor

microRNAs (9):
mmu-mir-290a mmu-mir-6236 mmu-mir-291b mmu-mir-294 mmu-mir-292a mmu-mir-291a mmu-mir-293 mmu-mir-295 mmu-mir-7069

microRNA set: Ell2
